# SG231

Organism: Homo sapiens
Source: Enrichr library DepMap CRISPR GeneDependency CellLines 2023
Set type: genes whose CRISPR knockout reduces the fitness of a cancer cell line
Resource: https://depmap.org/

Genes (318):
CCDC85B, THRSP, UFM1, TWF1, NCKAP1, PIN4, RBSN, MECR, CNOT2, NDUFA2, GGNBP2, TOR4A, OR4K1, PTCD1, ITGAV, CRYGD, LRRC73, BRCA1, EIF5AL1, SLC3A2, FARS2, MIX23, PDCD5, SDHAF1, NSUN4,
ZNHIT1, TADA2A, CHKA, BRAT1, SDHAF2, GOLGA6B, GADD45GIP1, VOPP1, MRPL19, UBAP2L, ATP23, C17orf58, NDUFA13, HEATR3, MATN1, ASPM, KRAS, NFU1, SMARCA4, NDUFS7, CHRNG, NAMPT, ICE2, C1QBP, CEP152,
KRTAP10-9, GFM1, GALNT16, PIGH, TCERG1, FANCD2, TOX4, NPEPPS, LMTK2, UQCRQ, VPS4A, COP1, FERMT2, DNAJC19, MRPL20, HSPB9, MRM3, NDUFAF4, UBE2S, TOR2A, RALGAPA1, SCNM1, MRPS18C, CIAO2A, BET1,
SLC23A3, NDUFS2, SCAF11, CARS2, COQ2, ADRM1, NFRKB, SLC44A3, P2RX2, MKRN1, NFKBIE, POLG2, HSP90AA1, BRD2, MRPL15, UQCR10, MRPS6, LLPH, ATP5MG, SYT11, TNFRSF8, PIK3R4, COX5B, UXS1, CCDC17,
TRIR, ANKRD39, YJEFN3, JMJD6, CARM1, PET100, BRK1, UBL4B, GOLGA8N, FAM50A, RALGAPB, HEATR9, VPS52, RARS2, BARD1, QRSL1, FLOT1, POLR3D, SDHB, UBE3D, SCG5, FZR1, ADSS2, MRPS9, RTN4IP1,
ALDOC, BLTP2, SLC6A17, VPS54, COIL, SLC4A7, H1-2, NUTM2A, MRPS7, IMMT, CCS, UBR5, REC8, H2AC8, FANCM, DUOXA1, IMPDH2, TUBB4A, LRRC37A3, UBE2Z, COA6, DMAC1, MRPS26, ANKRD11, TMX2,
WARS2, HSF1, TRIM61, UBA5, NUDT17, MRPS25, TAF1D, MYH3, FDX1, CFDP1, H3-3B, SLC29A2, NFE2L3, CYC1, MPRIP, ZFAND5, H2BC18, EIF4E2, MAP3K3, ENDOG, HNRNPR, NDUFB4, UMPS, LIPT1, EPC1,
HNRNPUL2, MYH7, PARS2, ANKRD35, RHPN1, WDR38, MARCHF9, GGTLC1, PNISR, TRIM46, KRTAP9-6, NDUFA8, NDUFS1, TMEM201, GNL1, VEZF1, DARS2, RPUSD4, CBLL1, COG2, GLS, MRPL58, COG6, SLC7A5, C1QTNF4,
UBE2G2, BTG1, DUOXA2, FOSL2, WDR73, NDUFAF5, LAMB4, WRAP73, TWNK, NCOA6, MRPL14, MRPL50, CEP131, FAM91A1, MT2A, MT1HL1, POLR2M, PFDN4, KCTD10, PRPF39, DPPA5, MRPL9, GOLGA6D, KIF2C, SHARPIN,
UGT1A5, DMRTA2, HNRNPA1, COX11, PRDX2, LIAS, ITGB5, WSB2, COA5, COX6C, RNF39, ZDHHC11, NUP35, PRORP, SLC25A38, NXT1, ARPP19, HNF1A, MRPS2, HEXIM1, GATAD2A, TRMT10C, TRAF4, DYNLT3, CADM4,
IWS1, TSEN34, WDR48, UNC50, YWHAG, KIF14, RFK, SLC39A10, DDN, INHBE, RPRD1B, AARS2, FAM131C, OSBPL7, RAB15, ARF1, MRPS27, NF2, PCM1, TRNAU1AP, PYURF, SPAG5, HAPLN2, LCMT1, YIPF2,
PNKP, TIMMDC1, BCS1L, NDUFAF3, SAV1, GATB, FOXRED1, RIN1, TEDC1, MRPL23, UCHL5, HECTD1, TPTE2, B3GAT2, ARF6, SCYL1, COXFA4, FAAP20, ARRDC3, OR7G2, EPCAM, SPIC, COASY, DET1, MRPS17,
CWC25, RIF1, WAC, CLCC1, GLRX5, ANAPC13, BAP1, CSMD3, CAD, ZFP69, LMNA, PSMF1, KMT5B, ARID5A, ASCC3, H3-4, MRPL54, TPRKB
